Organism: Drosophila melanogaster
Source: Alliance of Genome Resources disease annotations
Evidence codes: IEA electronic annotation

Associated genes (1):
- cnk (connector enhancer of ksr): implicated via orthology, IEA based on CNKSR2 (Hsa)

Disease: syndromic X-linked mental retardation Hough type
A syndromic X-linked intellectual disability that is characterized by delayed development, intellectual disability, speech and language delay, and early-onset seizures and that has material basis in hemizygous or heterozygous mutation in the CNKSR2 gene on chromosome Xp22.
Identifier: DOID:0080242
Synonyms: CNKSR2-RELATED CONDITION; Houge-type X-linked syndromic mental retardation; intellectual developmental disorder, X-linked, syndromic, Houge type; INTELLECTUAL DISABILITY, X-LINKED, SYNDROMIC, HOUGE TYPE; MRXSHG
Parent terms: is a syndromic X-linked intellectual disability
